Gene set: meningioma
Species: Homo sapiens
Database: Enrichr library Enrichr Users Contributed Lists 2020
Set type: gene lists contributed by users
Resource: https://maayanlab.cloud/Enrichr

Genes (325):
AAK1 AARS2 ABCC2 ABR ACSM4 ACSM5 ADAM15 ADGRG6 ALDH4A1 ALDH8A1 AMPD3 APOB AQR ARHGAP4 ARHGEF10L ARHGEF39 ATF1 ATP10A B4GALNT2 BBS12 BCKDHA BDP1 BIRC6 BMP1 BPI
BTN2A1 BTN2A2 BTN2A3P CACNA1E CACNG6 CATSPERD CCDC107 CCDC116 CCDC122 CCDC171 CCDC188 CCDC74A CCDC74B CCNL2 CD33 CD52 CDC20 CFAP100 CHRNA3 CHST15 CHTF18 CIITA CLRN2 CNDP1 CNN3
CNTNAP5 COL15A1 COL18A1 COL24A1 COL4A4 COL6A1 CPED1 CRCT1 CSTL1 CTSD CYP2C18 CYP2F1 CYP2F2P CYP2W1 CYSLTR2 DACT1 DCAF8L1 DCAF8L2 DCHS2 DDX54 DENND2A DENND6B DGCR6 DGCR6L DHDH
DNAH11 DOCK8 DUOX2 EFCAB12 EIF6 EPHA8 ERICH6B EVA1A EXOC2 F5 FAHD2A FAHD2B FAM131C FAM178B FAM184B FBXW10 FBXW10B FCHSD1 FGF6 FITM2 FKBP15 FLT4 FMNL1 FRY G6PC2
GADL1 GAL3ST1 GCAT GPATCH8 GPNMB GPRIN2 GRAP2 GREB1 GRM6 GSDMD GUCY2D H6PD HACD3 HAUS6 HCST HEATR3 HGFAC HMCN1 HSPG2 HUS1B HYDIN ICAM1 IFITM2 IFITM3 IFT140
IGIP IGLL1 IGLL5 IL1R1 IL36R IPO4 IRS1 ITGAE ITGAM ITGB4 KCNC4 KDM6B KIR2DL1 KIR2DL2 KIR2DL3 KIR2DL4 KIR2DL5A KIR2DL5B KIR2DP1 KIR2DS1 KIR2DS2 KIR2DS3 KIR2DS4 KIR2DS5 KIR3DL1
KIR3DL2 KIR3DL3 KIR3DP1 KIR3DS1 KIRREL2 KNSTRN KRT75 KRTAP13-2 KRTAP13-4 KRTCAP3 LAMA5 LDLRAD2 LIPE LMO7 LONRF3 LRRFIP1 LRRIQ1 LZTS1 MAK16 MAPT MCC MECP2 MEGF11 MIR205HG MMP9
MPL MT1X MT2A MTTP MTX3 MYO5C NFKBIE NID2 NLGN1 NLRC3 NLRP2 NLRP7 NMRAL1 NNT NTRK2 NUDT7 NWD1 OR11A1 OR1F1 OR1F2P OR4D10 OR51I1 OR52L1 OR52L2P OR5A1
OR5L1 OR5L2 OR5M11 OR8D2 OR8D4 OR8H1 OR8H2 OR8H3 OR8I2 OR9G1 OTOGL OTOP1 P2RX1 PAX4 PCDHB13 PCDHB8 PCDHGA1 PCDHGA2 PDPR PDZD7 PEX11A PEX6 PHF21B PIK3C2G PITPNM2
PKHD1 PKP3 PLEKHG2 PLXND1 PNMA3 PNPLA2 PODN POLR3E PRB1 PRB2 PRB3 PRB4 PREX2 PRH1 PRH2 PRLR PRR11 PRR30 PRSS38 PSORS1C2 PTGS1 PTK7 PTPN7 PTPRJ PTPRQ
RAD21L1 RASSF4 RCC1 RELN RFX2 RGR RIN1 RIPK2 RNF213 ROS1 RPGRIP1 RPS6KA6 RPUSD1 RSPO4 RYR2 SAXO4 SEC14L3 SELP SERPINB6 SHISA2 SIGLEC1 SIGLEC24P SIGLEC6 SIGLECL1 SIK1
SLC19A1 SLC26A4 SLC46A2 SP100 SPPL2C SRGAP1 SSC4D SSPN STAG1 STMN1 SUGP2 SUSD1 SV2B SYT15 SYT15B TAP2 TBPL2 TCF15 TCF25 TCP11L2 TDRD5 TENM4 TIMELESS TJP3 TMEM204
TMEM74 TMEM88 TPSG1 TPTE TPTE2 TRAF3IP2 TSPEAR TTLL10 TWNK UNC5CL USH2A VIT VWF WARS2 WASHC2A WASHC2C WDHD1 WNK4 WWOX XKR7 ZDHHC8 ZFHX3 ZGRF1 ZNF263 ZNF513
